# inclusion body myositis

Organism: Rattus norvegicus
Source: Rat Genome Database disease ontology annotations
Evidence codes: ISO sequence orthology

A myositis that is characterized by late onset of skeletal muscle inflammation, weakness, and atrophy with cytoplasmic granules and vacuoles in the muscle.

Genes annotated directly (13):
- Ccr2 (C-C motif chemokine receptor 2): ISO PMID:15772970
- Cd36 (CD36 molecule): ISO PMID:17572512
- Cd99l2 (CD99 molecule-like 2): ISO from ClinVar PMID:25741868
- Clu (clusterin): ISO PMID:15912881
- Csnk1a1 (casein kinase 1, alpha 1): ISO PMID:18191026
- Dag1 (dystroglycan 1): ISO PMID:14972325
- Fas (Fas cell surface death receptor): ISO PMID:9450780
- Gne (glucosamine (UDP-N-acetyl)-2-epimerase/N-acetylmannosamine kinase): ISO from CTD PMID:17261181; ISO from ClinVar PMID:25741868
- Myh2 (myosin heavy chain 2): ISO PMID:11114175
- Sod2 (superoxide dismutase 2): ISO PMID:11837748
- Tardbp (TAR DNA binding protein): ISO from ClinVar PMID:25741868
- Tubg1 (tubulin, gamma 1): ISO PMID:15912881
- Vcp (valosin-containing protein): ISO PMID:15034582

Further genes annotated to more specific terms (10):
- Ryr1 (ryanodine receptor 1)
- Eng (endoglin)
- Fancg (FA complementation group G)
- Hnrnpa2b1 (heterogeneous nuclear ribonucleoprotein A2/B1)
- Dsc2 (desmocollin 2)
- Anxa11 (annexin A11)
- Sqstm1 (sequestosome 1)
- Tnf (tumor necrosis factor)
- Hnrnpa1 (heterogeneous nuclear ribonucleoprotein A1)
- Egf (epidermal growth factor)

Identifier: DOID:3429
Synonyms: Hereditary Inclusion Body Myopathy; HIBM; IBM; inclusion body myositides; sporadic inclusion body myopathy; sporadic inclusion body myositis
Parent terms: is a myositis
Child terms with annotated genes: inclusion body myopathy with Paget disease of bone and frontotemporal dementia (6); GNE myopathy (5); congenital myopathy 6 (2)
